Organism: Homo sapiens
Source: Human Phenotype Ontology gene annotations

Genes with this phenotype in their diseases (2):
- HOXA1 (homeobox A1): HOXA1-related syndrome (OMIM:601536, 3/4)
- LMX1B (LIM homeobox transcription factor 1 beta): Nail-patella syndrome (ORPHA:2614, very rare)

Phenotype: Internal carotid artery hypoplasia
Identifier: HP:0005290
Synonyms: Decreased size of internal carotid artery; Small internal carotid artery
Parent terms: is a Abnormal internal carotid artery morphology
